Relations of Homo sapiens MESP1 in curated interaction databases, through Pathway Commons

MESP1 interacts with CTCF (BioGRID) [PMID 36413948]; EP300 (BioGRID) [PMID 36413948]; PHC1 (BioGRID) [PMID 36413948]; RAD21 (BioGRID) [PMID 36413948]; RING1 (BioGRID) [PMID 36413948]; SMC1A (BioGRID) [PMID 36413948]; SMC3 (BioGRID) [PMID 36413948]; SPRED1 (IntAct) [PMID 32814053]; TCF3 (IntAct/BioGRID) [PMID 26694203, 36413948]; ZIC3 (BioGRID) [PMID 36413948].